Organism: Homo sapiens
Source: ChIP-Atlas target genes
Method: ChIP-seq peaks within 1 kb of the transcription start site, averaged over public experiments; at most 1,000 genes are listed

Genes ranked by mean peak score (227):
TMPRSS3, ARHGAP45, ZNF383, MIOS, PARP16, PSMA5, FCAR, BEND7, CASC3, DHRS7B, STAT6, TEX19, GINS1, CYP4F11, ZNF829, ZNF568, RSPH4A, TEX101, WASF2, SPRING1, RNFT2, POLR2J3, GPR137, GBA1, ZNF790,
ADGRG1, ACTN2, BCL9, ZNF773, HOXB13, MDGA1, SOX8, LMF1, CNIH3, ARSA, CIC, RASL11A, SPACA6, COL6A1, ZNF233, ZNF527, ZNF529, RAB7B, PRRT4, PITPNM2, CSNK1G2, SMAP2, PTPRU, CATSPERG, IDS,
RASD2, ZNF260, TMEM248, ZNF565, ZNF146, ZNF571, ZNF540, ADAR, ZNF850, LYPD5, ZNF345, PAXBP1, PLK5, ADAMTS10, ZNF566, CHUK, VANGL1, CASP7, MPC2, DCAF6, ARFGEF2, GABBR1, ECE1, ASGR2, UBE2QL1,
TMEM98, PLA2G7, ATAD3C, PKM, DLGAP3, AXDND1, ATXN7L2, ZFP30, ZNF471, ZNF420, HEXA, SCN1B, EPHX4, B3GNT6, PLPPR2, OBSL1, INHA, CNTROB, CCDC187, SPDYE14, SPDYE10, SPSB1, LRFN3, TTC1, CPN2,
CABIN1, TMEM114, VPS33A, ZNHIT6, NTNG2, GAGE8, GAGE2E, GAGE2D, GAGE13, RAB5B, ARHGAP28, CHRNA7, TSHZ2, RIMBP3, RAB11FIP4, DVL2, PLD3, CIPC, C19orf47, LRFN1, NUF2, SYNCRIP, GCDH, CEP192, CDH24,
BAG6, KMT2B, TRAPPC9, SPEF2, SELL, CCN1, AP2S1, ERAP1, PTPRZ1, FGD3, RABGAP1L, BTN3A2, MC5R, PTP4A2, PGRMC1, UBE2I, SKAP2, CHRFAM7A, USP49, ZNF71, ZNF382, WDR70, GAGE2C, GAGE2B, GAGE2A,
NECTIN2, MYH11, WDR36, PRKAR1A, MRPL27, EME1, AJUBA, ELOVL2, ZNF780A, FOXK1, LMTK3, DEDD, MCOLN1, HMGA2, FCHSD2, ASPHD1, PLEKHA4, NUP188, DOLK, CCDC97, ZNF582, WASHC2A, HDDC2, C2CD2, LGR6,
IGDCC4, DPP8, CALY, LARP4, SESN1, CEP57L1, ZNF283, XPO5, POLH, NOL6, DSTYK, CD300A, OVCA2, LCK, FYN, FAM107B, ASXL3, KISS1, NME2, LCA5, TSC22D3, SRFBP1, NCBP2L, MUC1, ZKSCAN2,
MARCHF4, CA11, TATDN3, NSL1, NOD2, SMG8, IGSF21, DPF1, ZNF585B, TINAGL1, ZNF284, FOXS1, ZNF292, TBXA2R, MPHOSPH8, BLOC1S1, USP9X, LSR, SMN2, SMN1, OPN4, TAB1, EFHC1, ZNF793, FRA10AC1,
SLC36A1, CFAP43

Factor: ZNF157 (zinc finger protein 157)
